GO term: pyridoxine 5'-phosphate synthase activity
Species: Pseudomonas aeruginosa PAO1
Database: Gene Ontology annotations
Description: Catalysis of the reaction: 1-deoxy-D-xylulose 5-phosphate + 3-amino-2-oxopropyl phosphate = 2 H2O + H+ + phosphate + pyridoxine 5'-phosphate.
Identifier: GO:0033856
Parent terms: is a transferase activity, transferring nitrogenous groups
Aspect: molecular function
Evidence codes: IBA biological aspect of ancestor; IEA electronic annotation

Genes annotated directly (1):
- pdxJ (pyridoxine 5'-phosphate synthase): enables, IEA; IBA
